Organism: Homo sapiens
Source: miEAA, miRPathDB GO Molecular function mature

microRNAs (2):
hsa-miR-34a-5p, hsa-miR-215-5p

microRNA set: GDP-dissociation inhibitor activity
